Organism: Canis lupus familiaris
Source: Gene Ontology annotations
Aspect: biological process
Evidence codes: IEA electronic annotation

Genes annotated directly (2):
- NOTCH1 (notch receptor 1): involved in, IEA
- SPRED1 (sprouty related EVH1 domain containing 1): involved in, IEA

GO term: vasculogenesis involved in coronary vascular morphogenesis
The differentiation of endothelial cells from progenitor cells that contributes to blood vessel development in the heart, and the de novo formation of blood vessels and tubes.
Identifier: GO:0060979
Synonyms: coronary vasculogenesis; vasculogenesis involved in coronary blood vessel morphogenesis
Parent terms: is a vasculogenesis; part of coronary vasculature morphogenesis
